Organism: Mus musculus
Source: Mouse Genome Informatics, Mammalian Phenotype annotations of single-gene genotypes

Genes whose perturbation gives this phenotype (8):
- Cyld (CYLD lysine 63 deubiquitinase): Cyld<tm1.1Awai>/Cyld<tm1.1Awai> PMID:17923499
- Nlrp6 (NLR family, pyrin domain containing 6): Nlrp6<tm1Flv>/Nlrp6<tm1Flv> PMID:21565393
- Pycard (PYD and CARD domain containing): Pycard<tm1Flv>/Pycard<tm1Flv> PMID:21565393
- Pten (phosphatase and tensin homolog): Pten<tm1Mak>/Pten<+> PMID:10910075
- Irak3 (interleukin-1 receptor-associated kinase 3): Irak3<tm1Flv>/Irak3<tm1Flv> PMID:12150927
- Il2rg (interleukin 2 receptor, gamma chain): Il2rg<tm1Sug>/Y PMID:8562967
- Nod2 (nucleotide-binding oligomerization domain containing 2): Nod2<tm1Jhgt>/Nod2<tm1Jhgt> PMID:17565376
- Fas (Fas cell surface death receptor): Fas<lpr>/Fas<lpr>

Phenotype: enlarged Peyer's patches
increased size of the protruding lymphoid tissue located on the mucosa of the small intestine that is composed of densely packed B cell follicles
Identifier: MP:0008136
Synonyms: increased Peyer's patch size
Parent terms: is a abnormal Peyer's patch size
